Organism: Homo sapiens
Source: GeneSigDB
Tissue: Breast
Study organism: Human
Platform: SAGE
Source paper: PMID 17855657, Table2a1

Genes (18):
- AKT1S1 (AKT1 substrate 1)
- RBM4 (RNA binding motif protein 4)
- ELOA (elongin A)
- ZNF10 (zinc finger protein 10)
- CSNK1D (casein kinase 1 delta)
- ALDOA (aldolase, fructose-bisphosphate A)
- HOXC10 (homeobox C10)
- NTAN1 (N-terminal asparagine amidase)
- SURF4 (surfeit 4)
- AP2S1 (adaptor related protein complex 2 subunit sigma 1)
- RHBDD2 (rhomboid domain containing 2)
- FGFR4 (fibroblast growth factor receptor 4)
- DUSP11 (dual specificity phosphatase 11)
- RCE1 (Ras converting CAAX endopeptidase 1)
- CUEDC1 (CUE domain containing 1)
- SMURF2 (SMAD specific E3 ubiquitin protein ligase 2)
- DEK (DEK proto-oncogene)
- DCTN3 (dynactin subunit 3)

Signature: Breast_Abba07_22genes
Table 2. Meta-analysis  Cross-Validated SAGE Transcripts as Poor-Prognosis Breast Cancer Biomarkers; Up-modulated genes positively associated with the variable analyzed 
